# morphogen activity

Organism: Bos taurus
Source: Gene Ontology annotations
Aspect: molecular function
Evidence codes: IBA biological aspect of ancestor; IEA electronic annotation

Acts as a trigger for a pattern specification process when present at a specific concentration within a gradient.

Genes annotated directly (3):
- CER1 (cerberus 1, DAN family BMP antagonist): enables, IBA; IEA
- IHH (Indian hedgehog signaling molecule): enables, IEA
- NBL1 (NBL1, DAN family BMP antagonist): enables, IEA

Identifier: GO:0016015
Parent terms: is a receptor ligand activity
